phosphocreatine biosynthetic process
Gallus gallus, Gene Ontology annotations

The chemical reactions and pathways resulting in the formation of phosphocreatine, a phosphagen of creatine which is synthesized and broken down by creatine phosphokinase.

Identifier: GO:0046314
Synonyms: phosphocreatine anabolism; phosphocreatine biosynthesis; phosphocreatine formation; phosphocreatine synthesis
Parent terms: is a phosphocreatine metabolic process; is a phosphagen biosynthetic process
Aspect: biological process
Evidence codes: IBA biological aspect of ancestor; IEA electronic annotation

Genes annotated directly: involved in, IEA; IBA (4):
- CKB (creatine kinase B)
- CKMT1B (creatine kinase, mitochondrial 1B)
- CKMT2 (creatine kinase, mitochondrial 2)
- LOC107051134 (creatine kinase M-type-like)
